Gene list: TG(22:5(4Z,7Z,10Z,13Z,16Z)/22:2(13Z,16Z)/o-18:0)
Species: Homo sapiens
Database: Harmonizome dataset HMDB Metabolites of Enzymes
Link: http://www.hmdb.ca/metabolites/HMDB55076
Set type: metabolite
Association: protein-metabolite associations by manual literature curation
Measurement: association by literature curation

Genes (34):
- APOA1 (apolipoprotein A1)
- APOA4 (apolipoprotein A4)
- APOA5 (apolipoprotein A5)
- APOB (apolipoprotein B)
- APOC3 (apolipoprotein C3)
- APOE (apolipoprotein E)
- CD36 (CD36 molecule (CD36 blood group))
- CEL (carboxyl ester lipase)
- CES1 (carboxylesterase 1)
- CETP (cholesteryl ester transfer protein)
- CPT1A (carnitine palmitoyltransferase 1A)
- CPT1B (carnitine palmitoyltransferase 1B)
- CPT2 (carnitine palmitoyltransferase 2)
- DGAT1 (diacylglycerol O-acyltransferase 1)
- DGAT2 (diacylglycerol O-acyltransferase 2)
- LIPA (lipase A, lysosomal acid type)
- LIPC (lipase C, hepatic type)
- LIPE (lipase E, hormone sensitive type)
- LIPF (lipase F, gastric type)
- LIPG (lipase G, endothelial type)
- LPL (lipoprotein lipase)
- MGLL (monoglyceride lipase)
- MOGAT1 (monoacylglycerol O-acyltransferase 1)
- MOGAT2 (monoacylglycerol O-acyltransferase 2)
- MOGAT3 (monoacylglycerol O-acyltransferase 3)
- MTTP (microsomal triglyceride transfer protein)
- P4HB (prolyl 4-hydroxylase subunit beta)
- PLB1 (phospholipase B1)
- PNLIP (pancreatic lipase)
- PNLIPRP1 (pancreatic lipase related protein 1)
- PNLIPRP2 (pancreatic lipase related protein 2 (gene/pseudogene))
- PNPLA3 (patatin like domain 3, 1-acylglycerol-3-phosphate O-acyltransferase)
- PNPLA4 (patatin like domain 4, phospholipase and triacylglycerol lipase)
- SLC27A1 (solute carrier family 27 member 1)
